TMED4
Homo sapiens, miEAA, NPInter mature

microRNAs (32):
- hsa-miR-130a-3p
- hsa-miR-655-3p
- hsa-miR-5688
- hsa-miR-524-3p
- hsa-miR-100-5p
- hsa-miR-378b
- hsa-miR-543
- hsa-miR-520d-3p
- hsa-miR-3179
- hsa-miR-378f
- hsa-miR-335-3p
- hsa-miR-583
- hsa-miR-6884-5p
- hsa-miR-374c-5p
- hsa-miR-485-3p
- hsa-miR-495-3p
- hsa-miR-9-5p
- hsa-miR-3202
- hsa-miR-378a-5p
- hsa-miR-422a
- hsa-miR-652-3p
- hsa-miR-378i
- hsa-miR-378e
- hsa-miR-330-3p
- hsa-miR-378d
- hsa-miR-193b-3p
- hsa-miR-371a-3p
- hsa-miR-127-5p
- hsa-miR-6835-3p
- hsa-miR-378c
- hsa-miR-136-3p
- hsa-miR-323a-3p
